Acanthoscurria paulensis: curated Gene Ontology annotations
Source: UniProt-GOA
Evidence codes: EXP inferred from experiment

extracellular region (cellular component, GO:0005576)
- B3EWY4 (U1-theraphotoxin-Ap1a): located in, EXP PMID:23496776
- P0DV31 (Omega toxin Ap2): located in, EXP PMID:34363923
- P0DV32 (Omega toxin Ap5): located in, EXP PMID:34363923
